inner medullary collecting duct development
Canis lupus familiaris, Gene Ontology annotations

The process whose specific outcome is the progression of the inner medullary collecting duct over time, from its formation to the mature structure. The inner medullary collecting duct is the portion of the collecting duct that lies in the renal inner medulla.

Identifier: GO:0072061
Parent terms: is a collecting duct development
Aspect: biological process
Evidence codes: IEA electronic annotation

Genes annotated directly (1):
- DACT2 (dishevelled binding antagonist of beta catenin 2): involved in, IEA
